# Inflammasomes R-HSA-622312

Organism: Homo sapiens
Source: Enrichr library Reactome 2022
Set type: genes taking part in a curated pathway
Resource: https://reactome.org/download-data

Genes (21):
- AIM2 (absent in melanoma 2)
- APP (amyloid beta precursor protein)
- BCL2 (BCL2 apoptosis regulator)
- BCL2L1 (BCL2 like 1)
- CASP1 (caspase 1)
- HMOX1 (heme oxygenase 1)
- HSP90AB1 (heat shock protein 90 alpha family class B member 1)
- MEFV (MEFV innate immunity regulator, pyrin)
- NFKB1 (nuclear factor kappa B subunit 1)
- NFKB2 (nuclear factor kappa B subunit 2)
- NLRC4 (NLR family CARD domain containing 4)
- NLRP1 (NLR family pyrin domain containing 1)
- NLRP3 (NLR family pyrin domain containing 3)
- P2RX7 (purinergic receptor P2X 7)
- PANX1 (pannexin 1)
- PSTPIP1 (proline-serine-threonine phosphatase interacting protein 1)
- PYCARD (PYD and CARD domain containing)
- RELA (RELA proto-oncogene, NF-kB subunit)
- SUGT1 (SGT1 assembly cochaperone of MIS12 kinetochore complex)
- TXN2 (thioredoxin 2)
- TXNIP (thioredoxin interacting protein)
